Set: PMC8979909-13353 2022 690 MOESM1 ESM.xlsx-ESR2 Filtered-Genes ESR2
Species: Homo sapiens
Database: Enrichr library Rummagene transcription factors
Study: PMC8979909
Set type: gene sets mined from supplementary tables of open-access papers
Resource: https://rummagene.com/

Genes (318):
MYB, RNF170, FLVCR2, VPS9D1, S1PR3, EPS15L1, HK1, HEG1, PIAS3, WIPI1, WSB1, XBP1, AFAP1L2, BAG1, NFIC, STC2, TNIP1, ADGRE2, IRS2, DCAF4L1, MIDN, TDRD1, GRB10, TPD52L1, ZNF703,
ZNF462, HSPA4, CLDN9, PSTPIP2, CAMK2G, PPL, CDH1, ACAD10, CD82, ARRDC2, RHOBTB3, GRAMD1A, BCL3, SLC2A1, CD55, UGDH, EFHD1, IGFBP4, DENND2D, B4GALT1, PODXL, BMP7, PRPS1, SH3BP4, ANKRD23,
CYB5A, LCP1, ITGA5, ANKRD1, DNAJB6, TFF1, NPAS3, HES1, PLEKHN1, SFXN2, P2RY6, RIPK4, EPHA2, ATP6V0A4, PIAS4, JUNB, ISG20, CDK6, SPIRE2, CTNND2, CELSR2, PHLDB1, PITPNC1, NDRG1, CSRP1,
TOM1L2, OGFR, KLF9, NRIP1, BCL9L, PPP2R2C, PTRH1, EDC3, SEMA3B, PKIB, CGN, ENC1, N4BP3, GPRC5A, HSPB8, ATP1B1, ATP2C2, C1QTNF6, TLN2, TOP1, TGFB2, ATXN1, PRKRIP1, PFKFB3, UNKL,
IGDCC3, ACOX3, DENND2C, FAM174B, RHPN2P1, ZBED4, ATP6V1C2, RAD54B, PLOD2, DCAF4L2, SEC14L2, RUSC2, NPNT, EDN1, SHROOM2, BANP, CMSS1, MBNL2, TSC22D3, BMF, PNPLA7, SLC22A23, MTRR, THBS1, METTL2A,
RCAN1, SLC2A10, TGM2, IRF2BPL, MB21D2, TMEM79, IL17RB, SPATS2, DHRS2, TCF12, TFAP2C, ABTB3, VTCN1, ERC2, FKBP4, CD9, BCAM, RAB37, SNX29P2, GPRC5C, ZNF217, SRPK1, DOCK1, ENTPD3, TNS3,
DCAF4, P3H4, RIMS3, MID1IP1, IER2, ELF3, TIPARP, KYNU, MACF1, SOCS3, DEPTOR, CREBRF, USP10, OPA3, ASPSCR1, LATS2, CDC34, INSIG2, HOMER2, NT5C2, WWP2, SYBU, CCDC92, CROT, PLEKHF1,
NOP16, SOX9, PID1, SHANK2, ZCWPW1, PRKCD, OSBPL7, GLA, BACE1, PLCG2, ZCCHC8, CEMIP, LRIG1, ANKRD13D, RAB26, RET, KANK1, MBOAT1, GPSM1, BCL2, ABHD8, CYSRT1, AKAP1, ARHGEF16, CLCF1,
CAP2, RHPN2, DOCK8, KCNK1, KEAP1, KLHDC9, CYP1B1, APMAP, BATF, WBP4, IFT122, SULT2B1, SNX29, SLC19A1, PTGES, ACER3, GAB2, TMEM63A, SLC37A3, HIPK2, EFR3B, CHD9, ATP6V0E1, RPL13, EFNA1,
SLC29A1, RHOB, MITF, ARID4B, MAOA, RAB15, CNST, NBEA, SIGIRR, SOX13, IRS1, SMARCA2, NUAK1, PKNOX1, ADGRE5, NOTCH3, PIGB, DSCAM, GREB1, NAV2, PTP4A2, RAPGEFL1, FLNB, WNT7B, NANS,
SDCBP, ATG16L2, SPTBN2, LDHD, ST3GAL1, TGFBRAP1, LAMC1, LRRC8D, TUFT1, PLEKHF2, MYH9, GFRA1, ABHD2, HOXC13, PCTP, ARRB1, SLC7A5, WFS1, CA12, PDLIM1, CEBPA, NHS, SASH1, AGO2, GREB1L,
DCDC2, SGK1, FXR1, CRISPLD2, CHPT1, DHRS3, QSOX1, HPDL, GTF2IRD1, DDX21, FREM2, CHSY1, PIP4K2A, MB, UBTD1, GAB4, GDF15, ABAT, PALM, BARD1, TRAK1, SVIL, ANK3, TNFRSF12A, ACOT4,
GSTM3, ABCC5, CSRNP1, SEMA3E, PCSK6, RASEF, MARCKS, PACSIN1, CDH3, KRT15, DIP2C, ADORA1, VAV2, METTL2B, JAK2, PLAC1, ZNF385A, CALML5
